Organism: Xenopus laevis
Source: Xenbase phenotype annotations

Genes whose perturbation gives this phenotype (94):
- dhfr.L (dihydrofolate reductase L homeolog): morpholino injection PMID:26144049
- zic3.S (Zic family member 3 S homeolog): morpholino injection PMID:22285814
- pou5f3.2.L (POU class 5 homeobox 3, gene 2 L homeolog): mRNA injection PMID:22957893; morpholino injection PMID:16860542
- atp4a.L (ATPase H+/K+ transporting subunit alpha L homeolog): morpholino injection PMID:22832275
- smurf1.S (SMAD specific E3 ubiquitin protein ligase 1 S homeolog): mRNA injection PMID:22674516; morpholino injection PMID:22674516
- smad2.L (SMAD family member 2 L homeolog): mRNA injection PMID:15496439
- cebpa.L (CCAAT enhancer binding protein alpha L homeolog): mRNA injection PMID:26264370
- bmp2.L (bone morphogenetic protein 2 L homeolog): morpholino injection PMID:22863744
- htt.L (huntingtin L homeolog): morpholino injection PMID:26192473
- eps15l1.L (epidermal growth factor receptor pathway substrate 15-like 1 L homeolog): morpholino injection PMID:22724065; mRNA injection PMID:22724065
- gpr4l.2.S (G protein-coupled receptor 4 like gene 2 S homeolog): morpholino injection PMID:26244992; mRNA injection PMID:26244992
- cav1.S (caveolin 1 S homeolog): morpholino injection PMID:33020520
- cnrip1.L (cannabinoid receptor interacting protein 1 L homeolog): morpholino injection PMID:25652037
- pkdcc.L (protein kinase domain containing, cytoplasmic, gene 1 L homeolog): mRNA injection PMID:27016259; mRNA injection PMID:27209239; morpholino injection PMID:27209239
- pias4.L (protein inhibitor of activated STAT 4 L homeolog): mRNA injection PMID:15496439
- htt.S (huntingtin S homeolog): morpholino injection PMID:26192473
- wnt8a.L (Wnt family member 8A L homeolog): mRNA injection PMID:26244992; morpholino injection PMID:27068107; DNA injection PMID:38968117
- pou5f3.2.S (POU class 5 homeobox 3, gene 2 S homeolog): mRNA injection PMID:22957893; morpholino injection PMID:16860542
- sfrp2.L (secreted frizzled-related protein 2 L homeolog): mRNA injection PMID:27129770; morpholino injection PMID:27129770
- smurf2.S (SMAD specific E3 ubiquitin protein ligase 2 S homeolog): mRNA injection PMID:22674516; morpholino injection PMID:22674516
- wbp11.L (WW domain binding protein 11 L homeolog): morpholino injection PMID:25209246
- hira.S (histone cell cycle regulator S homeolog): morpholino injection PMID:22813747
- celsr1.L (cadherin EGF LAG seven-pass G-type receptor 1 L homeolog): mRNA injection PMID:28697798
- pkdcc.2.S (protein kinase domain containing, cytoplasmic S homeolog): mRNA injection PMID:27016259
- smad2.S (SMAD family member 2 S homeolog): mRNA injection PMID:15496439
- celsr1.S (cadherin EGF LAG seven-pass G-type receptor 1 S homeolog): mRNA injection PMID:28697798
- wdr5.S (WD repeat domain 5 S homeolog): morpholino injection PMID:22813747
- dvl2.S (dishevelled segment polarity protein 2 S homeolog): mRNA injection PMID:26365900; mRNA injection PMID:18981481
- nog4.L (noggin 4 L homeolog): morpholino injection PMID:26973133
- vangl2.S (VANGL planar cell polarity protein 2 S homeolog): mRNA injection PMID:16026968
- smurf1.L (SMAD specific E3 ubiquitin protein ligase 1 L homeolog): mRNA injection PMID:22674516; morpholino injection PMID:22674516
- bmp2.S (bone morphogenetic protein 2 S homeolog): morpholino injection PMID:22863744
- cav1.L (caveolin 1 L homeolog): morpholino injection PMID:33020520
- pou5f3.3.L (POU class 5 homeobox 3, gene 3 L homeolog): morpholino injection PMID:16860542
- znrf3.L (zinc and ring finger 3 L homeolog): morpholino injection PMID:33149137
- pqbp1.L (polyglutamine binding protein 1 L homeolog): morpholino injection PMID:25209246; mRNA injection PMID:25209246
- ctdspl.S (CTD small phosphatase like S homeolog): morpholino injection PMID:26013826
- ctdspl.L (CTD small phosphatase like L homeolog): morpholino injection PMID:26013826
- bmpr1a.L (bone morphogenetic protein receptor type 1A L homeolog): mRNA injection PMID:26244992
- jmjd6.S (jumonji domain containing 6 S homeolog): morpholino injection PMID:26157142
- ptk7.L (protein tyrosine kinase 7 (inactive) L homeolog): morpholino injection PMID:26499793
- bmpr1a.S (bone morphogenetic protein receptor type 1A S homeolog): mRNA injection PMID:26244992
- zc4h2.L (zinc finger, C4H2 domain containing L homeolog): morpholino injection PMID:28814648
- smurf2.L (SMAD specific E3 ubiquitin protein ligase 2 L homeolog): mRNA injection PMID:22674516; morpholino injection PMID:22674516
- cdh3.L (cadherin 3 L homeolog): morpholino injection PMID:22328523; mRNA injection PMID:22328523
- sdr16c5.L (short chain dehydrogenase/reductase family 16C member 5 L homeolog): morpholino injection PMID:22291023
- ccdc88c.S (coiled-coil domain containing 88C S homeolog): morpholino injection PMID:16026968; mRNA injection PMID:16026968
- xiap.L (X-linked inhibitor of apoptosis L homeolog): morpholino injection PMID:22304967
- gpr4l.L (G protein-coupled receptor 4 like gene 1 L homeolog): morpholino injection PMID:26244992; mRNA injection PMID:26244992
- sqstm1.L (sequestosome 1 L homeolog): morpholino injection PMID:26754771; mRNA injection PMID:26754771
- hira.L (histone cell cycle regulator L homeolog): morpholino injection PMID:22813747
- atp4a.S (ATPase H+/K+ transporting subunit alpha S homeolog): morpholino injection PMID:22832275
- sia2.S (siamois homeodomain 2 S homeolog): mRNA injection PMID:21295564
- abl2.S (ABL proto-oncogene 2, non-receptor tyrosine kinase S homeolog): mRNA injection PMID:22305799; morpholino injection PMID:22305799
- nog4.S (noggin 4 S homeolog): morpholino injection PMID:26973133
- gpx3.L (glutathione peroxidase 3 L homeolog): morpholino injection PMID:33322741
- tmem79.L (transmembrane protein 79 L homeolog): mRNA injection PMID:32924931
- pias4.S (protein inhibitor of activated STAT 4 S homeolog): mRNA injection PMID:15496439
- cebpa.S (CCAAT enhancer binding protein alpha S homeolog): mRNA injection PMID:26264370
- ccdc88c.L (coiled-coil domain containing 88C L homeolog): morpholino injection PMID:16026968; mRNA injection PMID:16026968
- foxi1.S (forkhead box I1 S homeolog): morpholino injection PMID:17229765
- zc4h2.S (zinc finger, C4H2 domain containing S homeolog): morpholino injection PMID:28814648
- foxi1.L (forkhead box I1 L homeolog): morpholino injection PMID:17229765
- tcf7l1.L (transcription factor 7 like 1 L homeolog): morpholino injection PMID:21215263; morpholino injection PMID:16291789
- pkdcc.2.L (protein kinase domain containing, cytoplasmic L homeolog): mRNA injection PMID:27016259
- sfrp5.L (secreted frizzled-related protein 5 L homeolog): mRNA injection PMID:18981481
- cdh3.S (cadherin 3 S homeolog): morpholino injection PMID:22328523; mRNA injection PMID:22328523
- pou5f3.3.S (POU class 5 homeobox 3, gene 3 S homeolog): morpholino injection PMID:16860542
- gpx3.S (glutathione peroxidase 3 S homeolog): morpholino injection PMID:33322741
- vangl2.L (VANGL planar cell polarity protein 2 L homeolog): mRNA injection PMID:12074560; mRNA injection PMID:16026968
- wdr5.L (WD repeat domain 5 L homeolog): morpholino injection PMID:22813747
- cd38.L (CD38 molecule L homeolog): morpholino injection PMID:22223651
- tcf15.L (transcription factor 15 L homeolog): morpholino injection PMID:26010523
- abl2.L (ABL proto-oncogene 2, non-receptor tyrosine kinase L homeolog): mRNA injection PMID:22305799; morpholino injection PMID:22305799
- wbp11.S (WW domain binding protein 11 S homeolog): morpholino injection PMID:25209246
- sia1.L (siamois homeodomain 1 L homeolog): mRNA injection PMID:21295564
- mab21l3.S (mab-21-like 3 S homeolog): mRNA injection PMID:22609272; morpholino injection PMID:22609272
- sfrp2.S (secreted frizzled-related protein 2 S homeolog): mRNA injection PMID:27129770; morpholino injection PMID:27129770
- sfrp5.S (secreted frizzled-related protein 5 S homeolog): mRNA injection PMID:18981481
- tmem79.S (transmembrane protein 79 S homeolog): mRNA injection PMID:32924931
- tcf7l1.S (transcription factor 7 like 1 S homeolog): morpholino injection PMID:21215263; morpholino injection PMID:16291789
- znrf3.S (zinc and ring finger 3 S homeolog): morpholino injection PMID:33149137
- dkk1.S (dickkopf WNT signaling pathway inhibitor 1 S homeolog): mRNA injection PMID:38968117
- pkdcc.S (protein kinase domain containing, cytoplasmic, gene 1 S homeolog): mRNA injection PMID:27016259; mRNA injection PMID:27209239; morpholino injection PMID:27209239
- eps15l1.S (epidermal growth factor receptor pathway substrate 15-like 1 S homeolog): morpholino injection PMID:22724065; mRNA injection PMID:22724065
- wnt8a.S (Wnt family member 8A S homeolog): mRNA injection PMID:26244992; morpholino injection PMID:27068107; DNA injection PMID:38968117
- ptk7.S (protein tyrosine kinase 7 (inactive) S homeolog): morpholino injection PMID:26499793
- zic3.L (Zic family member 3 L homeolog): morpholino injection PMID:22285814
- jmjd6.L (jumonji domain containing 6 L homeolog): morpholino injection PMID:26157142
- dkk1.L (dickkopf WNT signaling pathway inhibitor 1 L homeolog): mRNA injection PMID:38968117
- pqbp1.S (polyglutamine binding protein 1 S homeolog): morpholino injection PMID:25209246
- dvl2.L (dishevelled segment polarity protein 2 L homeolog): mRNA injection PMID:26365900; mRNA injection PMID:18981481
- tcf15.S (transcription factor 15 S homeolog): morpholino injection PMID:26010523
- tbx20.L (T-box 20 L homeolog): mRNA injection PMID:14550786

Phenotype: decreased length of anterior-posterior axis
Decreased length or shortening of the anterior-posterior axis.
Identifier: XPO:0103561
Synonyms: short anterior-posterior axis
